GO term: ciliary basal body organization
Species: Gallus gallus
Database: Gene Ontology annotations
Description: A process that is carried out at the cellular level which results in the assembly, arrangement of constituent parts, or disassembly of a ciliary basal body, a short cylindrical array of microtubules and associated proteins found at the base of a eukaryotic cilium (also called flagellum).
Identifier: GO:0032053
Parent terms: is a microtubule organizing center organization; is a cilium organization
Aspect: biological process
Evidence codes: IBA biological aspect of ancestor; IEA electronic annotation

Genes annotated directly (4):
- DZIP1 (DAZ interacting zinc finger protein 1): involved in, IEA
- FOXJ1 (forkhead box J1): involved in, IEA
- CCP110 (centriolar coiled-coil protein 110): involved in, IBA; IEA
- RTTN (rotatin): involved in, IBA
